Organism: Rattus norvegicus
Source: Rat Genome Database disease ontology annotations
Evidence codes: ISO sequence orthology

Genes annotated directly (6):
- Ccnh (cyclin H): ISO from ClinVar PMID:25741868
- Fn1 (fibronectin 1): ISO PMID:12621118
- Gnaq (G protein subunit alpha q): ISO from OMIM; ISO from CTD PMID:23656586; ISO from ClinVar PMID:23656586
- Mmp2 (matrix metallopeptidase 2): severity, ISO PMID:23720035
- Mmp9 (matrix metallopeptidase 9): severity, ISO PMID:23720035
- Rasa1 (RAS p21 protein activator 1): ISO from ClinVar PMID:25741868

Further genes annotated to more specific terms (1):
- Tmtc4 (transmembrane O-mannosyltransferase targeting cadherins 4)

Disease: Sturge-Weber syndrome
A vascular disease characterized by intracranial vascular anomaly, leptomeningeal angiomatosis, facial cutaneous vascular malformations, and glaucoma that has material basis in somatic mutation in the GNAQ gene on chromosome 9q21.2.
Identifier: DOID:0111563
Synonyms: angiomatosis oculoorbital-thalamic syndrome; encephalofacial angiomatosis; encephalofacial hemangiomatosis syndrome; encephalotrigeminal angiomatosis; fourth phacomatosis; leptomeningeal angiomatosis
Parent terms: is a hemangioma; is a Neurocutaneous Syndromes; is a Angiomatosis
Child terms with annotated genes: Worster-Drought Syndrome (1)
